Cell type: Regulatory T(Treg) cell, Lymphoid tissue, Breast Cancer
Species: Mus musculus
Database: CellMarker 2.0
Cell Ontology: CL:0000815
Papers: Single-cell analysis reveals immune modulation and metabolic switch in tumor-draining lymph nodes. Oncoimmunology 2020 (PMID 33117603)
Tissue: Lymphoid tissue
Condition: Breast Cancer

Marker genes (2):
- Foxp3 (forkhead box P3): experiment (PMID 33117603)
- Il2ra (interleukin 2 receptor, alpha chain): experiment (PMID 33117603)
